Organism: Saccharomyces cerevisiae S288C
Source: Saccharomyces Genome Database phenotype annotations

Genes whose perturbation gives this phenotype (1):
- ZRT1 (high-affinity Zn(2+) transporter ZRT1): null, classical genetics, low-pH, low-phosphate (LPP) medium PMID:18463798

Phenotype: vegetative growth: normal (aluminium(3+))
Parent terms: is a vegetative growth: normal
